Organism: Homo sapiens
Source: Harmonizome dataset GeneRIF Biological Term Annotations
Set type: biological term
Association: gene-biological term associations from literature-supported statements describing functions of genes
Measurement: association by literature curation

Genes (32):
AMFR, ATG4D, ATP5IF1, BCL2L1, BECN1, BNIP3, CLEC16A, DNM1L, DPYSL5, FBXO7, FUNDC1, HK2, HMGB1, KRAS, MAP1LC3A, MAPK1, MCL1, MFF, MFN1, PGAM5, PINK1, PPARGC1A, PRKN, SARM1, SQSTM1,
SREBF1, TCHP, TRAF6, UBE2A, ULK1, USP30, VDAC1

Set: mitophagy
The autophagic process in which mitochondria are delivered to the vacuole and degraded in response to changing cellular conditions. (Gene Ontology, GO_0000422)
